Organism: Macaca mulatta
Source: Gene Ontology annotations
Aspect: molecular function
Evidence codes: IBA biological aspect of ancestor; IEA electronic annotation

Genes annotated directly (2):
- EPRS1 (glutamyl-prolyl-tRNA synthetase 1): enables, IEA
- EARS2 (glutamyl-tRNA synthetase 2, mitochondrial): enables, IBA; IEA

GO term: glutamate-tRNA ligase activity
Catalysis of the reaction: ATP + L-glutamate + tRNA(Glu) = AMP + diphosphate + L-glutamyl-tRNA(Glu).
Identifier: GO:0004818
Synonyms: glutamyl-tRNA synthetase activity
Parent terms: is a aminoacyl-tRNA ligase activity
